combined oxidative phosphorylation deficiency 24
Xenopus tropicalis, Alliance of Genome Resources disease annotations

A combined oxidative phosphorylation deficiency typically characterized by delayed neurodevelopment, refractory seizures, hypotonia, and hearing impairment that has material basis in homozygous or compound heterozygous mutation in the NARS2 gene on chromosome 11q14.1.

Identifier: DOID:0111485
Synonyms: COMBINED OXIDATIVE PHOSPHORYLATION DEFECT TYPE 24; COXPD24
Parent terms: is a autosomal recessive disease; is a combined oxidative phosphorylation deficiency
Evidence codes: IEA electronic annotation

Associated genes (1):
- nars2 (asparaginyl-tRNA synthetase 2, mitochondrial): implicated via orthology, IEA based on NARS2 (Hsa)
